Organism: Mus musculus
Source: miEAA, GO Annotations indirect mature

microRNAs (25):
- mmu-miR-706
- mmu-miR-362-3p
- mmu-miR-3089-5p
- mmu-miR-139-5p
- mmu-miR-10b-5p
- mmu-miR-290a-5p
- mmu-miR-3097-3p
- mmu-miR-24-3p
- mmu-miR-329-3p
- mmu-miR-1195
- mmu-miR-3082-5p
- mmu-miR-709
- mmu-miR-339-5p
- mmu-miR-298-5p
- mmu-miR-665-3p
- mmu-miR-296-3p
- mmu-miR-297a-5p
- mmu-miR-409-3p
- mmu-miR-10a-5p
- mmu-miR-324-3p
- mmu-miR-5135
- mmu-miR-804
- mmu-miR-292a-5p
- mmu-miR-759
- mmu-miR-717

microRNA set: maturation of 5.8S rRNA (GO:0000460)
